L-cysteine transport
Canis lupus familiaris, Gene Ontology annotations

The directed movement of L-cysteine into, out of or within a cell, or between cells, by means of some agent such as a transporter or pore.

Identifier: GO:0042883
Parent terms: is a sulfur amino acid transport; is a neutral amino acid transport; is a L-amino acid transport
Child terms with annotated genes: L-cysteine transmembrane transport (2)
Aspect: biological process
Evidence codes: IEA electronic annotation

Genes annotated directly (1):
- SLC1A1 (solute carrier family 1 member 1): involved in, IEA

Further genes annotated to more specific terms (1):
- MFSD12 (major facilitator superfamily domain containing 12)
